PMC7614775-EMS178742-supplement-Proteomics Table 1.pdf-261-ZNF8 ZNF8
Homo sapiens, Enrichr library Rummagene transcription factors

Study: PMC7614775
Set type: gene sets mined from supplementary tables of open-access papers
Resource: https://rummagene.com/

Genes (52):
- FAM91A1 (family with sequence similarity 91 member A1)
- TYW3 (tRNA-yW synthesizing protein 3 homolog)
- ALMS1 (ALMS1 centrosome and basal body associated protein)
- CASP3 (caspase 3)
- OTULIN (OTU deubiquitinase with linear linkage specificity)
- RHOF (ras homolog family member F, filopodia associated)
- ELMO1 (engulfment and cell motility 1)
- NMT1 (N-myristoyltransferase 1)
- NOL8 (nucleolar protein 8)
- ACADVL (acyl-CoA dehydrogenase very long chain)
- PLCG2 (phospholipase C gamma 2)
- PUM2 (pumilio RNA binding family member 2)
- MED12 (mediator complex subunit 12)
- SYNRG (synergin gamma)
- KANK3 (KN motif and ankyrin repeat domains 3)
- RNPEP (arginyl aminopeptidase)
- PCK2 (phosphoenolpyruvate carboxykinase 2, mitochondrial)
- SEH1L (SEH1 like nucleoporin)
- PARP10 (poly(ADP-ribose) polymerase family member 10)
- ITGA5 (integrin subunit alpha 5)
- NDRG3 (NDRG family member 3)
- GNPAT (glyceronephosphate O-acyltransferase)
- DENND1C (DENN domain containing 1C)
- POLK (DNA polymerase kappa)
- CEP170 (centrosomal protein 170)
- ARHGEF40 (Rho guanine nucleotide exchange factor 40)
- FEM1B (fem-1 homolog B)
- CWF19L1 (CWF19 like cell cycle control factor 1)
- RNASEL (ribonuclease L)
- HK1 (hexokinase 1)
- TXNRD1 (thioredoxin reductase 1)
- EP400 (E1A binding protein p400)
- GMIP (GEM interacting protein)
- KDM6B (lysine demethylase 6B)
- FRAT1 (FRAT regulator of Wnt signaling pathway 1)
- PTPN1 (protein tyrosine phosphatase non-receptor type 1)
- PDE12 (phosphodiesterase 12)
- CEP350 (centrosomal protein 350)
- GOT2 (glutamic-oxaloacetic transaminase 2)
- OPA1 (OPA1 mitochondrial dynamin like GTPase)
- ARID2 (AT-rich interaction domain 2)
- MAEA (macrophage erythroblast attacher, E3 ubiquitin ligase)
- ALKBH4 (alkB homolog 4, lysine demethylase)
- PHF3 (PHD finger protein 3)
- SAP30BP (SAP30 binding protein)
- TYMP (thymidine phosphorylase)
- PKDREJ (polycystin family receptor for egg jelly)
- TASOR (transcription activation suppressor)
- SEC16A (SEC16 homolog A, endoplasmic reticulum export factor)
- NCOA3 (nuclear receptor coactivator 3)
- PPM1B (protein phosphatase, Mg2+/Mn2+ dependent 1B)
- UIMC1 (ubiquitin interaction motif containing 1)
